GO term: 5'-3' exonuclease activity
Species: Danio rerio
Database: Gene Ontology annotations
Description: Catalysis of the hydrolysis of ester linkages within nucleic acids by removing nucleotide residues from the 5' end.
Identifier: GO:0008409
Parent terms: is a exonuclease activity
Child terms with annotated genes: 5'-3' RNA exonuclease activity (2); 5'-3' DNA exonuclease activity (5)
Aspect: molecular function
Evidence codes: IBA biological aspect of ancestor; IEA electronic annotation; ISS sequence or structural similarity

Genes annotated directly (6):
- zgc:110269 (zgc:110269): enables, IBA
- fen1 (flap structure-specific endonuclease 1): enables, IBA; IEA
- fan1 (FANCD2 and FANCI associated nuclease 1): enables, ISS; IBA; IEA
- dclre1b (DNA cross-link repair 1B): enables, ISS
- xrn1 (5'-3' exoribonuclease 1): enables, IEA
- trir (telomerase RNA component interacting RNase): enables, IEA; IBA

Further genes annotated to more specific terms (5):
- xrn2 (5'-3' exoribonuclease 2)
- dclre1a (DNA cross-link repair 1A (PSO2 homolog, S. cerevisiae))
- exo1 (exonuclease 1)
- dclre1c (DNA cross-link repair 1C, PSO2 homolog (S. cerevisiae))
- exo5 (exonuclease 5)
